Organism: Saccharomyces cerevisiae S288C
Source: Alliance of Genome Resources disease annotations
Evidence codes: IEA electronic annotation

Associated genes (1):
- YLR001C (uncharacterized protein): implicated via orthology, IEA based on TGFBI (Hsa)

Disease: Thiel-Behnke corneal dystrophy
An epithelial-stromal TGFBI dystrophy that is characterized by recurrent erosions and honeycomb-shaped opacification located in the cornea, proteinaceous deposits in the anterior stroma and subepithelium, and progressive early vision loss, and has material basis in autosomal dominant inheritance of heterozygous mutation of transforming growth factor beta-induced gene located in chromosome 5q31.1, which encodes keratoepithelin. Abnormalities lead to increased protein deposition and disruption especially of Bowman's membrane of the cornea.
Identifier: DOID:0060455
Synonyms: anterior limiting membrane dystrophy type II; CDB2; CDTB; corneal dystrophy honeycomb-shaped; corneal dystrophy of Bowman layer, type II; corneal dystrophy of the Bowman layer, type 2
Parent terms: is a autosomal dominant disease; is a epithelial-stromal TGFBI dystrophy
